GO term: neuropilin signaling pathway
Species: Macaca mulatta
Database: Gene Ontology annotations
Description: The series of molecular signals initiated by an extracellular ligand binding to a neuropilin protein on the surface of a target cell, and ending with the regulation of a downstream cellular process, e.g. transcription.
Identifier: GO:0038189
Synonyms: Npn signaling
Parent terms: is a cell surface receptor signaling pathway
Child terms with annotated genes: VEGF-activated neuropilin signaling pathway (1)
Aspect: biological process
Evidence codes: IEA electronic annotation

Genes annotated directly (3):
- ABL1 (ABL proto-oncogene 1, non-receptor tyrosine kinase): involved in, IEA
- CDC42 (cell division cycle 42): involved in, IEA
- NRP1 (neuropilin 1): involved in, IEA
